Organism: Homo sapiens
Source: Harmonizome dataset GeneRIF Biological Term Annotations
Set type: biological term
Association: gene-biological term associations from literature-supported statements describing functions of genes
Measurement: association by literature curation

Genes (7):
- BAX (BCL2 associated X, apoptosis regulator)
- EGFR (epidermal growth factor receptor)
- F3 (coagulation factor III, tissue factor)
- MAPK8 (mitogen-activated protein kinase 8)
- MAPK9 (mitogen-activated protein kinase 9)
- TNF (tumor necrosis factor)
- TTK (TTK protein kinase)

Gene set: sp600125
